Organism: Mus musculus
Source: Gene Ontology annotations
Aspect: biological process
Evidence codes: ISO sequence orthology

Genes annotated directly (1):
- Mtor (mechanistic target of rapamycin kinase): involved in, ISO

GO term: positive regulation of granulosa cell proliferation
Any process that activates or increases the frequency, rate or extent of granulosa cell proliferation.
Identifier: GO:1904197
Synonyms: up regulation of granulosa cell proliferation; up-regulation of granulosa cell proliferation; upregulation of granulosa cell proliferation
Parent terms: is a positive regulation of epithelial cell proliferation; is a regulation of granulosa cell proliferation
Regulates: positively regulates granulosa cell proliferation
